microRNA family (representative): cel-miR-1834
Species: Caenorhabditis elegans
Database: TargetScan Worm 6.2
Method: predicted from conserved seed matches in 3' UTRs; 8mer sites are usually the strongest, then 7mer-m8 and 7mer-A1

Predicted targets with a conserved site (576):
dgk-1, tmem-189, calu-2, egrh-1, gck-2, ippk-1, siss-1, nhr-71, Y49G5B.1, hpo-30, twk-46, F11A10.6, grk-1, ttx-3, rpb-4, pqn-89, set-1, dgk-2, kin-32, ghi-1, Y37A1B.7, rbm-26, C18G1.1, ceh-9, mec-2,
bcl-7, ntl-2.1, npr-21, blos-9, mbl-1, nspe-7, rpb-9, dec-7, F40F8.11, rilp-1, unc-42, bre-3, ife-3, nas-25, hyl-1, C49F5.8, rgef-1, C34E7.3, T01C3.11, srx-45, xpo-1, cra-1, grl-4, folt-3, cnc-3,
C14A4.12, H01G02.3, slc-36.2, rars-2, C32D5.7, swd-2.2, C09F12.3, ram-2, trr-1, F13A7.12, B0507.3, rgs-7, cnc-4, D1014.2, Y34B4A.7, glb-2, C44B7.7, osm-11, lrk-1, F28H1.1, unc-41, T04F8.9, F49E12.12, F32G8.3, dnj-30,
smp-1, air-2, egl-1, lsy-22, F48C5.2, gpb-1, nssp-16, tag-97, gtr-1, Y42A5A.3, deg-1, F28D1.6, Y38C1AA.1, wts-1, gon-2, F46C8.8, fkb-6, ZK180.5, esterase, srr-8, T12G3.4, tag-65, F47B7.2, ceh-48, sox-4,
Neprilysin, K11C4.2, cya-1, chts-1, K10H10.4, permease, toh-1, nep-21, pdtf-1, ccf-1, F11D5.1, F41D9.2, ZK287.1, ZK792.4, H10E21.5, shw-3, gar-3, C34F6.1, psf-1, F36H2.5, pde-3, ceh-24, hsp-90, F40F4.7, gld-2,
R05H11.2, C06G4.6, col-186, osta-3, T01C3.2, dhhc-14, K05C4.7, dyc-1, nspb-6, suro-1, pqn-35, hmg-1.1, ari-2, samp-1, pag-3, ttr-33, ubq-1, set-2, fmi-1, ttr-23, del-1, C27F2.7, F18E3.13, F14D7.8, pmk-2,
rgs-4, F18E3.11, Calmodulin, srv-1, ptc-1, mcm-5, gfl-1, ivd-1, myosin, rad-54.L, C01F1.5, npr-27, lgc-40, T01B10.5, unc-103, daf-28, R03G5.7, pho-12, slc-25A29, dmd-7, oac-14, rpb-3, seb-3, rbbp-5, wdr-5.1,
slrp-1, Msi3p, cyb-1, nspe-2, gtbp-1, akap-1, C31H5.5, F27C1.2, mep-1, F28F5.6, hsp-1, rpa-1, hda-2, srr-10, tag-89, rbm-3.2, F10E7.11, F13B12.6, K07F5.12, best-23, swsn-6, nspe-3, dct-5, grsp-1, cmt-1,
C40H5.2, K08E4.2, F41E6.1, glb-8, nhr-66, vps-72, plk-1, pen-2, ceh-30, T25G3.1, ZK792.7, ugt-8, glit-1, T26A5.6, Y44A6D.3, nas-7, chd-7, T24B8.3, madf-4, cgh-1, mfsd-6, aexr-3, grk-2, cah-5, cyn-11,
nas-3, hmt-1, T24C12.4, ogt-1, flh-2, cdh-9, Y47D3B.3, lin-24, dhs-27, gpla-1, rbm-3.1, acl-14, C34E10.10, ugt-20, K11H3.5, ZK1248.11, fkh-9, nhr-168, mab-5, nhr-120, ZK1010.8, T10B5.4, unc-84, nep-26, unc-30,
isw-1, ntl-2.2, kpc-1, lys-1, hlh-10, clip-1, cpsf-2, dbl-1, bgnt-1.1, pcaf-1, F54C1.1, B0457.2, mcm-7, F57B1.6, hse-5, pgp-9, F58H1.7, ace-4, sul-2, nhr-68, C02F5.13, D1053.3, his-72, H20J04.6, tbp-1,
vps-36, zag-1, F23B12.4, pqn-18, F11E6.9, mix-1, sqr-1, tbx-7, F26A10.2, sms-2, kxd-1, aat-3, F28E10.1, nspe-5, bus-28, cpsf-3, pges-2, swan-1, tppp-1, Y53F4B.27, mxl-3, T27E4.5, lsm-8, figl-1, frm-3,
nhr-4, nhr-25, F57B7.2, gei-6, sipa-1, cnt-2, dre-1, snr-6, fsn-1, ccpp-1, trpa-2, C27D8.3, F28C1.3, C48E7.6, tyra-3, igeg-2, dma-1, K02A2.5, Y42A5A.1, C46H11.10, gpc-1, oct-1, pac-1, elof-1, C09E9.1,
mcm-3, C46F11.4, sea-2, F23F1.4, bro-1, cfz-2, nlp-8, F23F12.12, C27B7.2, frm-10, such-1, hrpk-1, ptr-10, slcf-1, set-4, nhr-40, dnj-23, Y9C2UA.1, ZC449.4, R07G3.7, txdc-9, tag-297, W01C8.5, die-1, T16G1.2,
C05E11.7, cog-1, cyb-2.2, unc-130, evl-20, F11A10.5, rpb-11, dgk-5, dbd-15, C47G2.4, pcn-1, clh-2, nlp-62, H13N06.2, mdt-18, F46G10.2, nssp-46, nanp-1, F41B4.3, sssh-1, slc-17.4, elo-3, C08H9.15, csn-6, glb-3,
prpf-4, unc-16, flp-18, ckr-1, scd-2, rsp-1, snf-1, ZK470.2, htt-1, vab-23, tbc-18, snrp-27, C36B1.14, fcmt-1, twk-23, F46H5.2, mdt-26, arrd-26, pkc-2, C34D1.4, ast-1, ham-3, flp-9, tbcb-1, pfut-1,
mkk-4, M01H9.2, lgc-41, cpg-19, pdl-1, eat-4, tag-72, sta-1, F25G6.9, flp-10, fat-5, F20D6.10, ckk-1, capg-2, rig-1, wapl-1, F32H5.3, nspe-1, hum-1, lys-2, nlp-67, F18E3.12, K08E4.3, twk-24, sel-12,
top-2, B0361.9, npax-2, K08B5.1, dop-2, K07B1.4, nfki-1, ins-1, B0563.6, mcm-6, nhr-47, rab-37, cutl-15, hrg-4, dop-5, nhr-97, cho-1, Y66D12A.8, F59B10.4, R09F10.3, hda-1, ifet-1, atat-2, C50B8.4, aph-1,
DH11.5, sax-3, rpm-1, Y73F8A.32, gtnt-37, srr-9, xxxp-1, gtnt-23, clc-7, snu-23, F56D3.1, gck-4, F32D8.3, lin-2, col-115, mcm-4, lag-2, nas-4, blos-8, nhr-138, lin-1, ZK816.1, fibrulin-1D, zipt-3, Y42G9A.3,
F10B5.2, C17G10.7, htz-1, mfsd-13.2, ZK863.1, C37H5.13, ZC250.4, B0205.4, W01A11.7, him-10, glb-27, bir-1, hst-6, F47B10.8, AH9.1, M28.8, lsm-7, aat-7, snr-3, B0336.13, ZK682.7, M01A8.1, tsp-20, lips-5, mfsc-1,
C06E2.1, maco-1, F35B12.10, cdc-26, cdk-4, flp-11, lips-10, tag-52, srsy-2, paqr-3, lron-12, snfc-5, C10B5.3, rpb-7, daam-1, ifbp-1, nmtn-1, tyr-2, thoc-5, hira-1, lem-3, C16E9.2, ldb-1, pxd-1, mrpl-24,
let-756, met-1, adt-1, otpl-7, ccd-5, fust-1, taf-9, inx-18, egl-46, F12A10.9, T24B8.7, alr-1, C15C6.1, Y71G10AR.1, gpa-7, mnm-2, fubl-2, ceh-20, mec-8, casy-1, ddr-1, ins-17, B0454.6, gbb-1, exos-2,
lin-52, K01A12.3, hil-3, end-1, ser-2, smc-5, col-99, mig-6, eor-1, F45H10.5, snrp-40.1, slc-17.8, pat-9, pqn-70, cit-1.2, ddx-17, T18D3.6, spdl-1, moa-2, vbh-1, dnj-20, B0410.3, snr-1, ZK669.5, symk-1,
F55D10.4
